microRNA set: TRIAP1
Species: Homo sapiens
Database: miEAA, miRTarBase mature

microRNAs (10):
- hsa-miR-3163
- hsa-miR-410-3p
- hsa-miR-548az-5p
- hsa-miR-548c-3p
- hsa-miR-548n
- hsa-miR-548t-5p
- hsa-miR-595
- hsa-miR-625-3p
- hsa-miR-648
- hsa-miR-7158-5p
